# porencephaly

Organism: Danio rerio
Source: Alliance of Genome Resources disease annotations
Evidence codes: IEA electronic annotation

A brain disease that is characterized by encephalomalacia and cystic brain lesions.

Associated genes (2):
- col4a1 (collagen, type IV, alpha 1): implicated via orthology, IEA based on Col4a1 (Mmu)
- col4a2 (collagen, type IV, alpha 2): implicated via orthology, IEA based on COL4A2 (Hsa)

Identifier: DOID:0060263
Synonyms: ADT1P; congenital porencephaly; developmental porencephaly; encephaloclastic porencephaly; familial porencephalic white matter disease; Familial Porencephaly
Parent terms: is a microcephaly; is a Malformations of Cortical Development, Group III
Child terms with annotated genes: autosomal dominant brain small vessel disease 2A (1)
